Organism: Saccharomyces cerevisiae S288C
Source: Alliance of Genome Resources disease annotations
Evidence codes: IEA electronic annotation

Associated genes (1):
- YOR289W (uncharacterized protein): implicated via orthology, IEA based on AMMECR1 (Hsa)

Disease: midface hypoplasia, hearing impairment, elliptocytosis, and nephrocalcinosis
A syndrome characterized by midface hypoplasia, hearing impairment, elliptocytosis, and nephrocalcinosis that has material basis in hemizygous mutation in the AMMECR1 gene on chromosome Xq23.
Identifier: DOID:0111859
Synonyms: AMMECR1-RELATED CONDITION; MFHIEN
Parent terms: is a X-linked recessive disease; is a nephrocalcinosis; is a syndrome; is a hereditary elliptocytosis; is a Hearing Loss; is a Craniofacial Abnormalities
